Diffuse white matter abnormalities
Homo sapiens, DisGeNET, all sources

UMLS: C4024923
Class: Anatomical Abnormality

Score 0.1 to 0.3 (34):
GNAO1, KCNA1, KCNQ1, MTM1, NDUFB8, NDUFS2, NEUROD2, PDHA1, EXOSC9, HTRA1, SCN2A, CDKL5, STXBP1, SURF1, CASK, PIGQ, SCO2, POMT1, PNKP, NDUFAF3, GMPPB, POMT2, PIGP, POMGNT1, VPS11,
PLEKHG2, FKRP, SLC25A22, TRIM8, POMK, TIMM50, SIK1, ARX, HEPACAM
